GOBP_CYCLOOXYGENASE_PATHWAY
Mus musculus, MSigDB 2026.2.Mm, GO biological process

cyclooxygenase pathway

Exact source: GO:0019371

Members (13):
Cthrc1, Hpgds, Prxl2b, Ptgds, Ptges, Ptges2, Ptges3, Ptgis, Ptgs1, Ptgs2, Sco1, Sigmar1, Sphk1
